Gene list: Motor Cortex-cross-species Cluster-Oligodendrocyte Precursor Cell
Species: Homo sapiens
Database: Enrichr library Azimuth 2023
Set type: marker genes of a cell type
Resource: https://azimuth.hubmapconsortium.org/

Genes (9):
GPR17 COL9A1 GPR37L1 VCAN KLRC4-KLRK1 SNX22 NKAIN4 OLIG2 COL20A1
